Disease: hypomyelinating leukodystrophy 11
Species: Xenopus tropicalis
Database: Alliance of Genome Resources disease annotations
Description: A hypomyelinating leukodystrophy characterized by autosomal recessive inheritance of delayed psychomotor development and other neurologic features associated with hypomyelination that has material basis in homozygous or compound heterozygous mutation in the POLR1C gene on chromosome 6p21.
Identifier: DOID:0060792
Synonyms: 4H leukodystrophy 3; HLD11
Parent terms: is a autosomal recessive disease; is a hypomyelinating leukodystrophy
Evidence codes: IEA electronic annotation

Associated genes (1):
- polr1c (RNA polymerase I and III subunit C): implicated via orthology, IEA based on POLR1C (Hsa)
